GO term: microtubule nucleation by interphase microtubule organizing center
Species: Arabidopsis thaliana
Database: Gene Ontology annotations
Description: The 'de novo' formation of a microtubule by the interphase microtubule organizing center during interphase, the stage of cell cycle between successive rounds of chromosome segregation.
Identifier: GO:0051415
Synonyms: IMTOC-mediated microtubule nucleation during interphase; interphase microtubule nucleation by interphase microtubule organising centre; interphase microtubule nucleation by interphase microtubule organizing center; interphase microtubule organizing center-mediated microtubule nucleation during interphase; microtubule nucleation during interphase by IMTOC; microtubule nucleation during interphase by interphase microtubule organizing center
Parent terms: is a microtubule nucleation by microtubule organizing center
Aspect: biological process
Evidence codes: IBA biological aspect of ancestor

Genes annotated directly (2):
- GIP1: involved in, IBA
- GIP2 (mitotic-spindle organizing 1B-like protein (DUF3743)): involved in, IBA
